# PMC8065873 F1

Organism: Homo sapiens
Source: Enrichr library PFOCR Pathways 2023
Set type: genes read from a pathway figure of a published paper
Resource: https://pfocr.wikipathways.org/

Genes (17):
- BAX (BCL2 associated X, apoptosis regulator)
- CDC42 (cell division cycle 42)
- CDH1 (cadherin 1)
- CDK2 (cyclin dependent kinase 2)
- CXCR4 (C-X-C motif chemokine receptor 4)
- DNMT1 (DNA methyltransferase 1)
- KYNU (kynureninase)
- MMP13 (matrix metallopeptidase 13)
- MMP9 (matrix metallopeptidase 9)
- MTOR (mechanistic target of rapamycin kinase)
- PCNA (proliferating cell nuclear antigen)
- SP1 (Sp1 transcription factor)
- SRC (SRC proto-oncogene, non-receptor tyrosine kinase)
- STAT3 (signal transducer and activator of transcription 3)
- VEGFA (vascular endothelial growth factor A)
- VEGFC (vascular endothelial growth factor C)
- ZEB1 (zinc finger E-box binding homeobox 1)

Study: PMC8065873
